# PMC2530868-gb-2008-9-7-r111-S5.xls-Dec Hgu133 AAG-AA-Unnamed 1 TEAD1

Organism: Homo sapiens
Source: Enrichr library Rummagene transcription factors
Set type: gene sets mined from supplementary tables of open-access papers
Resource: https://rummagene.com/

Genes (341):
ADAM15, ADCY9, AKR7A2, AKR7A3, AKR7L, ALCAM, ALDH4A1, ALDOA, AMFR, ANKRD11, ANTKMT, AP3D1, AP5Z1, ARAF, ARFRP1, ARHGDIA, ARPC4, ARSB, ASPSCR1, ATP13A2, ATP5F1D, ATP6V0D1, ATP8B2, BAD, BAG6,
BANF1, BCL2L1, BCR, BMP1, BOP1, BRMS1, BSG, BST2, BTBD2, CAMK1, CAVIN1, CC2D1A, CCDC22, CCDC85B, CD44, CD81, CDC37, CDC42EP1, CDK10, CDK11A, CDK11B, CDK2AP2, CDK9, CENPB, CENPT,
CEPT1, CIZ1, CLCN7, CLIP2, CLPTM1, CLTB, CNOT3, COBLL1, COL18A1, COL1A1, COL6A1, COL6A2, COPE, COPG1, CORO1B, COXFA4L2, CPNE1, CPT1A, CRAT, CRIP2, CST3, CTSD, CYBA, CYP1B1, CYP51A1,
DCAKD, DDX17, DDX3X, DDX49, DGAT1, DGCR6, DGCR6L, DGKA, DGKZ, DHCR7, DLGAP4, DMPK, DNAJC17, DNM2, EEA1, EFEMP2, EFHD1, EHBP1L1, EHD1, EIF4G1, ELF2, ELMO2, EML3, EMP3, ENG,
ERBB2, ERCC2, ERI3, EVA1B, EXOC7, FABP3, FADS3, FARSA, FCGRT, FGF1, FKBP8, FLNA, FLOT2, FOLR1, FOSL2, FSCN1, FSTL3, FZR1, G6PC3, GADD45GIP1, GALK1, GAMT, GATD3, GBA1, GLUD1,
GLUD2, GNA11, GNB2, GNS, GP1BB, GPAA1, GPC1, GPNMB, GPR137, GPS1, GRK6, GSN, GSTT1, GTF2F1, GTF3C1, H1-10, HGS, HMG20B, HPCAL1, HRAS, HSPB1, IDUA, IGFBP6, IKBKB, IL17RC,
ILF3, IQGAP1, IVNS1ABP, JUND, KATNB1, KLF2, KRT14, LARP1, LMF1, LMNA, LRFN4, LSS, LTBP4, MAD1L1, MAN2A1, MAP2K2, MAP3K3, MAP3K5, MAPKAPK2, MBD3, MCM3AP, MED16, MEPCE, MFN2, MGAT1,
MGAT2, MGAT4B, MINK1, MRPL2, MRPL28, MTMR1, MYG1, NDUFS7, NDUFS8, NEDD9, NFIC, NFKB2, NIPAL3, NPAS1, NR1H2, NRSN2, NSD2, NT5DC2, NT5E, NUCB1, NUMA1, NUP50, NUP62, OGDH, OGFOD2,
OGFR, P4HB, PACS2, PALM, PC, PCDHGA11, PCDHGA3, PCYT2, PDE4A, PDE4DIP, PDLIM7, PDPK1, PDPK2P, PEMT, PFKL, PGAP6, PGLS, PHLDA3, PI4KB, PKN1, PKP4, PLD3, PLEC, PML, PNKP,
PNPLA6, POLDIP3, POR, PPM1J, PPP2R5D, PRKCSH, PRMT7, PRPF6, PSD3, PSEN1, PSENEN, PSMC3, PTBP1, PTMS, PUF60, PURA, PYGB, QSOX1, R3HDM4, RAB1B, RAB1C, RABGGTA, RANGAP1, RASGRP2, RBBP5,
RBM25, RCN3, RELA, RFNG, RHOD, RNH1, RPA1, RPN1, RTN1, SAC3D1, SACM1L, SAFB, SAFB2, SCAF11, SCAMP4, SDF4, SEPTIN5, SET, SETSIP, SF3A2, SGCA, SH3GLB2, SHMT2, SIGIRR, SLC12A2,
SLC12A4, SLC1A4, SLC25A1, SLC3A2, SLC4A2, SLC52A1, SLC52A2, SLC75A1, SLC7A1, SLC7A11, SMARCB1, SMC3, SP1, SPTAN1, SPTBN1, SRPRA, STAT2, STT3A, STX16, SUGP1, SWAP70, SZRD1, TACC1, TAF6L, TBL3,
TCIRG1, TECR, TFE3, TGFB1, TGFB1I1, TGOLN2, THBS1, TIMM44, TLE5, TM9SF4, TMEM160, TMEM222, TMEM259, TOLLIP, TOM1, TP53, TPD52L2, TPM4, TPP1, TPRA1, TRAK1, TRIM28, TSC2, TSR3, TXN2,
UBA1, UBE2M, UBE2S, UBE4B, UBTF, UBXN6, VAMP2, VARS1, WDR1, WDR13, WDR18, WWP2, XAB2, ZFP36L2, ZFTRAF1, ZNF217

Study: PMC2530868
